GO term: basal plasma membrane
Species: Mus musculus
Database: Gene Ontology annotations
Description: The region of the plasma membrane located at the basal end of the cell. Often used in reference to animal polarized epithelial membranes, where the basal membrane is the part attached to the extracellular matrix, or in plant cells, where the basal membrane is defined with respect to the zygotic axis.
Identifier: GO:0009925
Parent terms: is a plasma membrane region; part of basal part of cell
Child terms with annotated genes: basolateral plasma membrane (314)
Aspect: cellular component
Evidence codes: EXP inferred from experiment; IBA biological aspect of ancestor; IDA direct assay; IEA electronic annotation; IMP mutant phenotype; ISO sequence orthology; ISS sequence or structural similarity

Genes annotated directly (34):
- Abcc1 (ATP-binding cassette, sub-family C member 1): is active in, IMP (part of enterocyte) PMID:19897579 | located in, ISO; IEA
- Abcg2 (ATP binding cassette subfamily G member 2 (Junior blood group)): is active in, IDA PMID:23298861
- Aqp1 (aquaporin 1): located in, IDA (part of cardiac blood vessel endothelial cell; part of coronary capillary) PMID:23238222; ISS; IEA; ISO
- Aqp5 (aquaporin 5): located in, IDA (part of epithelial cell of lung) PMID:11707570; IDA (part of epithelial cell) PMID:12042359
- C5ar2 (complement component 5a receptor 2): located in, ISS; ISO
- Cd34 (CD34 antigen): located in, ISS; ISO
- Clca2 (chloride channel accessory 2): located in, IEA
- Cldn4 (claudin 4): located in, ISO; IEA
- Dtnb (dystrobrevin, beta): located in, EXP PMID:10893187; IEA
- Egfr (epidermal growth factor receptor): is active in, IBA
- Eps15 (EGFR pathway substrate 15): located in, ISO; IEA
- Erbb2 (erb-b2 receptor tyrosine kinase 2): is active in, IBA | located in, ISO
- Erbb3 (erb-b2 receptor tyrosine kinase 3): is active in, IBA
- Erbb4 (erb-b2 receptor tyrosine kinase 4): is active in, IBA
- Inppl1 (inositol polyphosphate phosphatase-like 1): located in, ISS; IEA
- Itga6 (integrin alpha 6): located in, IDA PMID:11507772; IDA PMID:21464233
- Itga9 (integrin alpha 9): located in, IDA (part of basal cell; part of cornea epithelium) PMID:7534781
- Itgb4 (integrin beta 4): located in, IDA (part of epithelial cell; part of rest of otocyst epithelium) PMID:11891657; IDA PMID:21464233
- Kcnq4 (potassium voltage-gated channel, subfamily Q, member 4): located in, ISS; IEA
- Met (met proto-oncogene, receptor tyrosine kinase): is active in, IBA | located in, ISO PMID:15314156
- Muc20 (mucin 20): located in, ISO PMID:15314156
- Myo1a (myosin IA): located in, IDA PMID:9933937
- Scn3a (sodium channel, voltage-gated, type III, alpha): located in, EXP PMID:29142310; IEA
- Shroom4 (shroom family member 4): located in, IDA (part of renal tubule) PMID:17009331
- Slc1a5 (solute carrier family 1 (neutral amino acid transporter), member 5): located in, IDA (part of brain microvascular endothelial cell; part of endothelial blood brain barrier; part of cerebral cortex) PMID:14622120
- Slc22a7 (solute carrier family 22 (organic anion transporter), member 7): located in, ISS; ISO
- Slc23a1 (solute carrier family 23 (nucleobase transporters), member 1): located in, IDA PMID:18668520; ISO
- Slc23a2 (solute carrier family 23 (nucleobase transporters), member 2): located in, IDA PMID:18668520; ISO; IEA
- Slc27a1 (solute carrier family 27 (fatty acid transporter), member 1): located in, IDA (part of brain microvascular endothelial cell) PMID:28035674
- Slc27a5 (solute carrier family 27 (fatty acid transporter), member 5): located in, IDA (part of hepatocyte; part of liver) PMID:16618416
- Slc7a12 (solute carrier family 7 (cationic amino acid transporter, y+ system), member 12): located in, IEA
- Slc7a5 (solute carrier family 7 (cationic amino acid transporter, y+ system), member 5): located in, ISO; IEA
- Slco2b1 (solute carrier organic anion transporter family, member 2b1): located in, ISO; ISS; IEA
- Tacstd2 (tumor-associated calcium signal transducer 2): located in, IDA PMID:22194864

Genes annotated directly: located in, ISO (26):
- Slc22a21 (solute carrier family 22 (organic cation transporter), member 21)
- Cav1 (caveolin 1, caveolae protein)
- Rapgef3 (Rap guanine nucleotide exchange factor (GEF) 3)
- Ceacam2 (CEA cell adhesion molecule 2)
- Slco1a1 (solute carrier organic anion transporter family, member 1a1)
- Tek (TEK receptor tyrosine kinase)
- Slco1a6 (solute carrier organic anion transporter family, member 1a6)
- Plec (plectin)
- Myo1c (myosin IC)
- Ank3 (ankyrin 3, epithelial)
- Bmpr2 (bone morphogenetic protein receptor type 2)
- Aqp4 (aquaporin 4)
- Ace (angiotensin I converting enzyme)
- Slc12a2 (solute carrier family 12, member 2)
- Slc3a2 (solute carrier family 3 (activators of dibasic and neutral amino acid transport), member 2)
- Dlg1 (discs large MAGUK scaffold protein 1)
- Slco1a7 (solute carrier organic anion transporter family, member 1a7)
- Slc7a1 (solute carrier family 7 (cationic amino acid transporter, y+ system), member 1)
- Slco1a8 (solute carrier organic anion transporter family, member 1a8)
- Slco1b2 (solute carrier organic anion transporter family, member 1b2)
- Slco1a4 (solute carrier organic anion transporter family, member 1a4)
- Slc16a8 (solute carrier family 16 (monocarboxylic acid transporters), member 8)
- P2ry12 (purinergic receptor P2Y, G-protein coupled 12)
- Ager (advanced glycosylation end product-specific receptor)
- Rhcg (Rh family C glycoprotein)
- Slc1a3 (solute carrier family 1 (glial high affinity glutamate transporter), member 3)

Genes annotated directly: located in, IEA; ISO (10):
- Best1 (bestrophin 1)
- Cd81 (CD81 antigen)
- Chrm3 (cholinergic receptor, muscarinic 3, cardiac)
- Oscp1 (organic solute carrier partner 1)
- Pkd2 (polycystin 2, transient receptor potential cation channel)
- Ptprq (protein tyrosine phosphatase receptor type Q)
- Slc16a1 (solute carrier family 16 (monocarboxylic acid transporters), member 1)
- Slc6a9 (solute carrier family 6 (neurotransmitter transporter, glycine), member 9)
- Slc7a8 (solute carrier family 7 (cationic amino acid transporter, y+ system), member 8)
- Trf (transferrin)

Genes annotated directly: located in, ISS; IEA; ISO (13):
Abcc10, Abcc3, Abcc6, Ceacam1, Ldlrap1, Slc22a1, Slc22a2, Slc22a4, Slc22a5, Slc22a6, Slco1a5, Slco2a1, Slco3a1

Further genes annotated to more specific terms (263):
Slc9a4, Slc4a5, Slc16a12, Pdgfb, Cd44, Ca12, Slco4c1, Hpgd, Hcn4, Slc22a22, Cldn17, Ajap1, Slc38a1, Ank2, Slc22a30, Ca9, Rhbg, Wasf2, Slc4a8, Aqp8, Grk2, Anxa1, Pdpn, Itga3, Slc2a9,
Slc8a1, Ctnnb1, Cdh17, Slc19a1, C5ar1, Tjp1, Tfrc, Iqgap1, Slc5a3, Gm2a, Dstyk, Cldn19, Entpd1, Clcnkb, Slc39a5, Slc17a5, Slc16a7, Cd1d1, Akap5, Numb, Epcam, Slc4a7, Clcnka, Cask, Abca8a,
Ptk2, Calhm3, Cxadr, Aqp7, Orai1, Spef1, Slc16a6, Slc4a9, Slc4a4, Pcmt1, Cnnm2, Agtr1a, Vsig1, Slc35g1, Dsp, Slco5a1, Dag1, P2ry4, Nedd9, Cd46, Atp1b1, Slc4a11, Abcc4, P2ry1, Atp7b,
Atp2b1, Myo1d, Cd300lg, Fxyd2, Stxbp3, Slc43a3, Fxyd5, Epb41, Gdpd2, Hsp90ab1, Ndrg4, S100g, Cd38, Umod, Slc31a1, Hsp90aa1, Atp6v0a4, Ap2a1, Atp2b2, Slc2a2, Marveld2, Gpihbp1, Vangl2, Slc51a, Pth1r,
Casr, Slco6c1, Mlc1, Ldlr, Kcnj16, Stx2, Enpp1, Slc47a2, Atp1b3, Ca2, P2ry6, Sctr, Lin7b, Adam9, Ctnna2, Best2, Trpc1, Slc26a1, Slc13a5, Slc26a11, Slc10a1, P2ry2, Map4k2, Slc8a2, Aqp9,
Bsg, Llgl1, Slc22a26, Dio1, Lrp1, Atp12a, St14, Mpz, Atp2c2, Slc43a2, Flot2, Lin7a, Trpc4, Slc22a29, Slc22a19, Stx4a, Ide, Msn, Slc12a6, Map7, Prom2, Mttp, Slc4a2, Slc9b2, Slc26a5,
Tgfbr1, Lin7c, Abca1, Ca11, Atp1a1, Slc26a7, Tlr9, Slc4a10, Rasgrf1, Slc41a1, Anxa2, Heph, Adcy8, Slc6a6, Erbin, Slc14a1, Cldn1, Arrb2, Tshr, Slc52a2, Slc14a2, Slc22a3, Slc7a7, Cdh16, Bsnd,
Frmpd2, Slc22a27, Slc51b, Hjv, B4galt1, Nod1, Gm1123, Hspa1b, Slc39a14, Naip1, Slc22a28, Otof, Slc26a6, Slco1c1, Hcn1, Slc16a3, Cr1l, Kcnc2, Arrb1, Slc34a1, Pianp, Cftr, Atp7a, Pkd1, Ddr1,
Adora1, Slc29a4, Ca14, Slc47a1, Slc40a1, Slc39a8, Kcnn4, Lepr, Slc16a5, Fxyd4, Stk39, Eppk1, Cnnm4, Megf11, Abca8b, Cdh2, Rapgef4, Kcnj10, Slc2a1, Slc30a1, Lrrc7, Abcc5, Flot1, Calhm1, Aqp2,
Palm, Nod2, Aqp3, Cldn7, Cdh1, Slc38a3, Nkd2, Slc16a10, Slc29a1, Slc46a1, Pdzd11, Atp2b4, Slc22a8, Slc4a1, Slc29a2, Kcnj4, Plpp3, Rab17, Slco4a1, Slc13a3, Cldn8, Atp6v1b1, Slc9a1, Sptbn4, Scrib,
Clcn2, Slc6a13, Aurka, Ezr, Slc6a12, Lpo, Vamp8, Tgfa, Folr1, Alpk2, Cadm1, Kcnq1, Hspa1a
